Organism: Homo sapiens
Source: Harmonizome dataset GeneRIF Biological Term Annotations
Set type: biological term
Association: gene-biological term associations from literature-supported statements describing functions of genes
Measurement: association by literature curation

Genes (1866):
TRPV4, EPB41L3, MIR133B, SERPINA6, TRPV1, PAPPA2, ZAP70, IL27, CORIN, DGKB, HP, FGA, RAB9A, HBA1, PGRMC1, STX3, IL6R, VAT1, TPD52, GLG1, KIF5B, HBEGF, SULF2, GH1, MIR376C,
MIR328, TNFSF10, SULT2A1, WFDC2, MMP7, CD46, CDH2, FLNA, IGES, GDF15, CYP2C19, ACHE, PTTG1, CYP11B2, GLB1, DSC2, KCNK1, AMBP, TRPV2, TPSB2, MTR, CIITA, SREBF1, AVP, ABCG1,
HFE, AVPR1B, EPCAM, ESYT3, LPAR4, IL2RA, UGT1A7, CRH, DNMT1, FOLR1, SERPINA10, HTR3A, MAP1LC3A, FGF7, PRL, GCH1, FCGR1A, CFH, OSM, APCS, ARMS2, SNX27, MANF, PAWR, FOXP1,
NPR3, NOS3, SPTLC1, PDE6D, IL10, AP2A2, DOCK8, MCOLN1, CDKN1A, PPARGC1A, LRP1, PARK7, DPEP1, ARF6, FGF21, IL1RN, PNPLA3, FCN1, PECAM1, LGALS2, PTPRD, FLT3LG, MIF, SPTLC3, FZD7,
THPO, BCAR1, GATA4, HSP90B1, THOP1, P2RY2, CASK, CALCA, APOA2, SLC5A5, NPPA, TTR, TNFRSF11B, AIF1, AKT1, SLC16A4, H19, INHBA, MEFV, MIR31, RIGI, MBL2, MIR223, USP9X, CAV1,
ITGB1, HSPA5, PDCD5, CYP2C9, C9orf72, MPO, NME2, TP73, HOXB7, C3, ACSL4, CXCL9, ADAM12, LGALS3, DDAH2, SREBF2, UQCC1, NFKB1, DDIT4, GCLC, RAB11A, SHMT1, AGTRAP, P2RX3, UGT1A6,
SLC1A2, SLC17A5, HYAL1, SLC6A3, RCE1, LPCAT1, ATP2B3, PRKCE, APC, ADD1, GAPDH, CPNE1, SIRT1, THBS1, CEMIP, PRKRA, RUNX2, BMPR2, TNFSF9, GLRX, ABCC10, GRN, IGF1R, COQ10A, STAT3,
DOCK1, SNX18, NHERF1, MIR134, CSF1, APOD, SLC24A3, NUCB2, TNC, AGTR2, CSH1, BCL6, PTPN11, ATOX1, MUC16, MYO1G, TRA, LNPEP, SSTR5, F2R, TSPAN1, CCL28, SLC25A13, NOTCH1, HDLC3,
STOML2, RGS2, S100A8, NEU3, TFPI, IRF4, PRKCD, HNRNPA2B1, SSB, EGR1, IGFBP2, MIR155, SLC28A3, SEC22B, TRHR, SLC9A7, INSIG2, MGP, ZPR1, MLN, PREP, APOB, PICALM, SRC, CXCL10,
CTSK, UGT1A1, CSF3, MTM1, ITPR1, MIR7-1, SERPINA3, S100A12, ESR1, NPPB, TBC1D9, MSC, SLC16A2, MIR375, RPE65, BHLHA15, DOK1, SGMS1, GPLD1, RAB11FIP2, PTEN, IAPP, CST3, VIP, SYT7,
SNCA, CHIT1, PER3, YBX1, CLCN2, EXOC2, SIRT4, GNRHR, APBA3, RAPGEF3, CD5, C5AR2, YWHAZ, CALM1, SLC9A8, MEN1, AK1, AXL, MMP14, RAB10, RAB5A, ACSL1, AHCY, C5AR1, GHRL,
SLC9A9, DDR2, FTL, RAMP3, NIPSNAP1, DHCR24, BTD, KISS1R, FABP3, WNK3, IL22, RALA, LCAT, KCNJ5, ARR3, LCN2, BCR, ARVCF, KLK14, PLEKHA8, CD38, CD40, SFRP5, NTRK1, MIR210,
PDK1, IBSP, CKM, MIR429, CYP2C8, ARRB1, VWF, LHCGR, SLC6A9, TRAF6, SLC34A1, RELT, ANGPTL4, CTLA4, AZGP1, ABCG8, LMNB1, NR3C1, SNX1, TRPC3, MARK2, DGKZ, CP, CTTN, CXCL1,
AHSG, RELN, SAA1, ERBB2, RAP1B, HPX, VKORC1, PTGS2, SNTG1, FCN3, CEACAM5, SORBS2, DLG4, PEMT, TNFRSF1A, CAVIN1, KCNK3, CGB5, APOA1, SLC9A3, CEACAM1, CPT1A, CXCL5, MIA, DUOX2,
CALCRL, GC, CLU, FGG, JAG1, DBI, SLC4A7, HABP2, NR1H3, HSD11B1, SCGB2A2, SLC4A1AP, SLC26A5, GSN, INSL3, PTGDS, IL17RA, IL6, NME1, TRIM5, SLC2A3, LAT, ANKH, ATP2C1, KIR3DL1,
GCKR, ICAM4, CXCL11, RAC1, ARF3, TG, MYO6, CD81, DRD1, DEFB4A, CYP7A1, ADAP1, IKBKG, PDIA3, SPHK1, CLIC4, SELENOP, F2RL1, KPNA2, RNLS, RIC8B, SGCB, GSTP1, TGFB2, TRPM8,
SRY, SERPIND1, PRKCQ, CAMP, MYLK, CFHR2, TPCN1, BGLAP, ITSN2, ATP2B2, MAPK14, TNNI3, ICAM2, BPI, STAT1, PPL, CA9, SOD1, KLC2, FUT2, SLC23A2, CRTC2, HLA-DRB1, NR1I3, ADAP2,
ADAM10, CXCL16, GGA3, LIAS, MTRR, MIR133A1, IFITM3, SLC40A1, GAL, TMPRSS6, NOD1, ABCG2, FLT4, MAF, NCF1, SCGB2A1, EGF, MR1, MSH2, MTNR1B, TXNIP, GSK3B, PTPN6, MIR125B1, ANXA6,
PTPRJ, SCNN1G, MMP1, HLA-DMB, NPY, PTMA, B4GALT1, KCNJ2, CLTRN, HTR3B, OSCAR, RHBG, GGT1, CAPN10, FLII, EPB41L1, KCNA3, TNNI1, SLC6A6, PRTN3, PGR, GDNF, RARB, F13A1, ELANE,
MIR150, CX3CL1, MIR221, MIR16-1, SCRIB, ICAM1, NPY1R, IL17A, ANXA1, HSPA1B, TARDBP, CD79B, SLC3A2, TYRO3, S100A4, COL18A1, SLC2A4, SIRPA, CYP46A1, RHCE, HJV, MICA, IL20, KCNMA1, GJB6,
PTGS1, LEPQTL1, SMO, ITGA2, TRIB1, CCL11, CDH5, SPN, HULC, SERPINB2, APOO, NAMPT, SLC9A6, CDH1, PIANP, RETN, F5, ARHGEF1, MIR195, PLIN4, ACKR3, AFM, CD59, SLC8A2, PLA2G7,
MERTK, ECE1, PROS1, ITCH, CRTC3, SBDS, TRPC5, CXCR4, IL5, PRKAR2A, ADIPOR2, ANG, COL10A1, BDKRB2, RAB35, PPARD, ERBIN, CBS, FGB, SH2B1, OGG1, MIR34A, CELSR2, EEF1A1, MAFB,
TACR1, CD19, RAMP2, GGA1, HSPA1A, USH2A, APOF, GPT, ADIPQTL3, C5, TNFRSF17, SCD, MAPK3, BDKRB1, PLSCR1, IL32, CAV3, F3, LIPE, DVL1, SLC5A4, AMH, MIR18A, RGS7, PAFAH1B2,
CTSL, ROCK1, PPARG, AGRP, HOTAIR, AMER1, FOXO1, TGFB1, CD5L, ARL4D, CLIP3, CASP8, PDPK1, JUN, CPN1, PROM1, SDC1, XKR8, IRF8, FASLG, ROR2, MIR186, REN, EPHX2, CHN1,
RBP1, NEDD4L, ACSL5, SCARB1, AKT2, MIR601, MIR423, FGF23, SLC31A1, TRPC6, APCDD1, PPP1CA, KSR1, NTSR1, EED, PSRC1, TJP1, PRODH, LDHA, CSNK1A1, CASP3, BEST1, NR3C2, IL17RB, LGALS1,
FKBP5, YWHAQ, MC1R, MIP, PPY, HBE1, FCER2, CLDN4, CEL, MYD88, SLC19A1, PCNA, PTH, SELE, CRELD1, RAB11FIP1, ADA2, PACSIN2, ADAR, PENK, TCN2, DSG2, IL19, FCER1G, SLC2A1,
IL24, NEO1, CCL4, SERPINA5, RAP2A, LEPROT, LRRFIP1, NEDD4, TRPM7, FTO, SLC7A11, GGT7, AQP5, ANGPT1, NNMT, CCL17, CLDN14, SERPINA1, SMURF1, APPL1, SERPINF1, C1QTNF1, MIR148B, ALDH2, FCGRT,
FCGR3A, ADORA2A, HCRT, RELB, KCNE1, HSPB1, NOX5, AQP4, TERT, GIPR, CD1D, APOA4, ADRB2, ZDHHC5, IRS1, CD2AP, MLH1, LTF, MTHFD1, FSTL1, RIPOR2, ESR2, SOST, EZR, ACTN1,
FCGR2A, CRISP1, FGF19, IGFBP1, CD82, FAS, EGLN1, AKAP5, MYC, IL1R1, PER2, CSN3, TRPC1, ITIH3, MGMT, PTPRA, PRIMA1, HLA-G, DRD2, CORO1A, GATM, KDR, MS4A1, CALB2, PLG,
ACTR3, TIRAP, STX12, RPRM, RASA3, G6PC2, PPBPP1, TGOLN2, IL4, SLC2A9, F9, MAPRE1, GZMK, SEMG2, MTHFR, ACACB, ARHGAP35, DHFR, MIR208A, FBLN1, PTGDR2, POU2F1, BACE2, CYP3A5, F7,
IRF1, SLC51A, DAPK1, HAS3, EEF1A2, SPRY2, EPAS1, PIKFYVE, UCP3, FRMD7, SLC30A4, TPO, MIR409, NOTCH2, FAP, ITIH4, PSEN1, GLA, CYP2D6, SLC51B, MIR146A, IL3, PF4, ADA, ADRB1,
CD40LG, INPPL1, CTF1, RAPGEF4, UGT1A8, EXOC7, DKK3, ANO6, TNFRSF8, CPB2, LTBP1, PRKCZ, FAT1, STX2, CGB3, STX6, CYP19A1, SLC2A5, ATP11B, TMPRSS4, TSC22D3, MALAT1, MYRIP, FPGS, CTSD,
HMGB1, SLC6A4, PPARGC1B, TNFRSF6B, FHOD1, EHD1, SLC18A1, DIO3, BCHE, CYBA, OLR1, LMTK2, F12, CALR, B2M, GALNT2, TTYH2, EHD2, CLSTN1, GAS6, ZDHHC17, ITGB2, PRKD1, TTPA, NRAS,
PLAC1, ENPP1, PCK1, CYSLTR1, SORBS3, SWAP70, TFRC, LRP5, CSF2, ABO, TNFSF14, SERPINE1, CFTR, UBE2L3, SAR1A, KCNQ3, PYGB, PKD2, WASL, ATP6AP2, GIP, RIN3, SELL, LRP6, FN1,
PGF, MYO5A, CACNA1C, SFTPD, SPNS1, PRND, RELA, CTSB, CYP2B6, ALDH3B1, FSHR, PRNP, JAG2, ZNF366, CXADR, NUMA1, PLA2G10, SFTPB, EPO, AGT, PLA2G15, CAT, ARG1, QSOX1, SLC39A6,
ITGA5, ARF1, ARL4C, RAB1A, IGH, NTF4, ACVRL1, CD3E, GDF2, GJA5, IGF2, MTOR, TCF7L2, HEXA, TPM4, NTF3, GAST, GRIP1, CHGA, ACSL3, CPS1, GGT2P, SFTPC, AQP1, RASA4,
EXOC5, FGFR3, SIGMAR1, CELSR1, GP2, RARA, LPAR3, SGMS2, SELP, GATA1, NRG1, NOX3, ORM1, POMC, TAMALIN, PAEP, COPB2, CTNND1, KITLG, FCGR2B, ARF4, ACTB, CNP, SYTL1, ATP5F1A,
A2M, PRKG1, ADRA2A, CDH6, PIP5K1A, IGKC, PRSS2, VAMP3, FDFT1, GMIP, ATP2B4, NQO1, ALOX12, AREG, KNG1, C1QB, NAT2, ADRA1A, NOX1, MIR122, PDP1, CLIC1, PIK3CA, PRKAA2, KLF13,
CSN2, NPHS1, ATP1A2, CCL24, FLT1, EVPL, KCNQ2, HGS, SLC4A4, KAZN, LCK, SMAD7, PRKD2, LPL, SPI1, ANO1, NF1, TRAF2, SLCO1A2, MIR33A, UGT2B7, PDYN, ABCC2, PLCG1, IL5RA,
MIR22, MIR199A2, MIR1-1, HMOX2, APOL1, CAPN1, SNX2, NCAM1, ALPL, HOXA9, PACS2, IGFALS, IDE, CCL3, S1PR1, SMPD3, CRISP3, HSD11B2, PLAT, KIR3DS1, APLN, TNFSF12, SGCE, ATP11C, ZDHHC3,
CD70, C1QC, BSG, PLAAT4, F2RL2, ZNF592, ACTR2, IGFBP3, CD36, TNFRSF13C, LBP, GNMT, TNFSF11, ALOX5AP, INSR, PRF1, INS, SGK1, MGAT5, UCN, IL18R1, PRG2, SLC31A2, ABL1, GABRA1,
PTGIR, RAF1, NPY2R, CUL5, CACNA1D, CA2, NPC1, POSTN, DLG1, AP2B1, AR, ENPP2, SLC22A11, ACSM1, AOC1, S1PR3, C4A, TRPM1, FCHO1, STXBP2, CCL5, CD28, S100A14, ADCYAP1, BMP4,
BIN1, WLS, TLR9, KLK2, IL9, MSLN, AGO2, MIR126, REM1, PLD2, SLC19A3, RASSF1, HLA-B, SCNN1B, FLOT1, PLA2G2A, LRP2, MDK, CNST, NTN1, TNFRSF1B, F2, CYP39A1, CDKN2B, SLC4A1,
TNNT2, MIR378A, MIR222, UBQLN1, ADCY8, NR1I2, LEPR, TLR4, AGTR1, IL33, CREB1, SLC39A1, MYL2, PON1, NF2, GSTT1, ANXA5, VEGFA, SLC10A1, RP1, CUBN, KLK10, SMPD1, GPT2, MAP3K7,
ABCB4, PZP, SEMA4D, SLC22A5, PAFAH2, CD4, FERMT2, MMP8, DCN, IDH1, IL1B, ACACA, LRSAM1, TBC1D3, LTBP2, AVPR2, CCL15, ATP2B1, S100B, TYMS, KLK3, CD47, UGT1A9, SLC9A1, SNX5,
TCERG1L, PTX3, BDNF, CDC42, TIMP1, STXBP1, MIR26A1, BRMS1, IDO1, WNT2, ANGPTL3, LPA, APOC2, CTNNB1, MAP3K5, EPOR, HMOX1, USP17L9P, GOLGA2, ZNF175, ANPEP, CTNNBIP1, TNFRSF10B, SYTL4, APOC4,
IL2, LEP, SCG2, SRD5A2, FOXA2, RHOQ, AQP8, M6PR, TLN1, GFAP, UCN3, IL1A, GPER1, PLIN1, SHBG, MIR30A, AJAP1, STEAP1, SDCBP, APLP2, DNM2, USP4, TFPI2, FNDC5, PRDX2,
STX4, PCSK9, HSPA12B, PROX1, XPNPEP2, PTK6, MIR24-2, FSTL3, EREG, AGER, CPE, CCKBR, HBB, SLC5A1, TSG101, BCL2, FABP1, PPARA, CCR5, TACR2, SPTA1, IFNG, MRAP, JAK2, MACF1,
FSHB, CTNNA3, HTR5A, ACTA1, KANK1, PTP4A3, MBOAT4, GPBAR1, RASSF2, MIR17, RAB14, IL33R, MIR760, APOM, BRAF, SCGB3A2, MAPK8, ATP12A, HTT, PEPD, ABCB1, ADIPOQ, FNBP1, IL21, APOC3,
SIGLEC5, AAK1, EDN3, IL18, F11, ENHO, MIR486-1, FOS, IL6ST, CD69, HLA-DRA, PAX5, PANX1, MFN2, IL25, IFNA1, SOD2, RAP1A, ANGPT2, SERPINA12, IL13, EGFL7, GHSR, F10, MIR139,
GNAQ, CDH13, IL23A, WIPF1, ASIC1, CANX, OPRL1, LRRK2, HTR7, GP1BA, KRAS, CD9, NNT, NDEL1, MTTP, C9, TNNC1, PDGFB, CRP, MBP, TMED7, FGF2, RHD, NPC2, PON2,
CCK, GOT2, PRDX1, SULT2B1, MPL, RGS7BP, KIF2A, IL16, ITPK1, KLRK1, ANXA4, MCAM, HAMP, KIF1A, DIAPH3, MAL, VIM, TEK, APOH, PTGER4, ARL4A, HEG1, KISS1, IGHE, NOX4,
ATM, ABCC1, FADS1, FOLH1, CD27, FGF1, IRS2, AP2M1, DHCR7, P2RX7, CNDP1, MIR29A, MMP2, ENO1, PTAFR, AOC3, STX1A, CXCL8, UMOD, GJB2, VEGFD, NPHS2, FHIT, KRT18, PAPPA,
GNA11, TAB2, FOXP3, CASR, APOE, TSHR, ACLY, CALHM1, CNR2, PIP, BLVRA, ESYT2, SH3TC2, GRM5, TBXA2R, SCN1A, ITLN1, CD247, LPAR1, C1QA, KIT, CD177, PROZ, ARAP1, EGFR,
MAPK1, AGO1, PSCA, CYP2A6, SLC1A3, HAVCR2, CYP4F2, TRIM21, TRIM22, LIPC, ATF6, ADAMTS4, PRKCA, TNF, ALAD, TMEM8B, CD44, ATP2A2, MYO5B, MIR24-1, TERF2IP, SUMF1, PLCB1, CD200, ADRA2C,
PKD1, HDAC6, HPSE, TICAM2, TP53INP2, MIR144, CNN3, BST2, KCNJ3, MB, ATP5IF1, TIMP2, NGF, SLC16A7, EGLN3, RAC2, HKDC1, BACE1, DCLK1, CXCR3, DGKD, CCN2, SLC12A3, LIPG, SNX9,
MAT1A, WNT5A, SLC16A1, NES, CLCN3, NR1H4, CTSS, DRD3, MFSD2A, ADIPOR1, KIF3B, COLEC10, GPX3, HNF1A, HGF, DIP2C, SOCS3, GSTM1, PAK1, TNFSF13B, WIPI1, SLCO1B1, ABCG5, RNASE3, FUT5,
MIR33B, LARGE1, CHGB, DCC, APBB1IP, PPIP5K1, ARL6IP5, AHR, WASF1, MIRLET7A1, ALOX5, CDC50A, VCAM1, CERK, ENG, FRMPD4, SNAP25, ATP5PF, PRKCB, KCNH2, SEMG1, COLEC11, MIR184, KLK6, RAB4A,
PLAUR, SORT1, NLRP1, MIR199A1, MMP9, SIGLEC14, F2RL3, SPP1, MIR320B1, CLTA, TAC1, CFHR3, OPRM1, FCER1A, GPX1, PRLR, PI4KA, DEFA1, GNB5, KALRN, IGF1, HEXB, CR2, COMP, MAPT,
COL1A1, RACK1, CRABP2, HOMER3, GLP1R, MIR106B, TPM1, GATA2, ESYT1, XDH, NKD2, MIR21, ENO2, CDKAL1, HHEX, C1QTNF3, HSD17B2, RASA2, GZMB, AGA, CFD, APOC1, FGFRL1, TBC1D4, PEA15,
SMPD2, ADAMTS13, ITGA4, STARD4, DEPDC1, NTS, PRDM1, APP, SLC30A1, GNB3, CLCN6, CD274, SLC46A1, LEPROTL1, ACP3, WAS, CYP3A4, APOBEC3G, UTS2, ADGRG6, PTCH1, NT5E, BCL6B, GNA12, EXOC8,
BCL2L1, WNK4, ACKR1, SERPINF2, PLCB4, TRPV5, CKBE, IL11, SLC27A4, ABCE1, KCNMB1, TLR2, ATP8B1, DEFA3, CD79A, PGC, CHI3L1, NPPC, ADM, SLC1A1, ITK, KCNQ1, PYY, DPYD, CCN3,
SHH, HECTD4, SLCO1B3, CTSG, MIR370, TNFRSF13B, CCR3, MIR92A1, SCNN1A, MUC6, GGA2, HTRA1, PLTP, WIF1, NADSYN1, PDHA1, RBSN, TP53, CYP1A2, HSPA4, VAPA, APLNR, RAB7A, HTR2C, SERPINB5,
XBP1, KCNA5, ATP7B, AIFM3, CYSLTR2, FADS2, PLD1, MMP3, HSPD1, SERPING1, ASAH2, RAPSN, SCAP, RAB11B, BIRC5, PRKCG, KTN1, SIGLEC7, ARRB2, CSNK2B, CETP, VDAC1, ATP6V0A4, NEWENTRY, EPHX1,
GIT1, ADRM1, RXRA, PLEKHO1, KRIT1, C4B, PROCR, ASIC4, DIAPH1, TP53BP2, GRK4, TLR8, VAMP4, SOD3, KCNN4, PICK1, IL7, CCL7, CR1, KLKB1, PAFAH1B1, FABP2, HTR1A, YWHAE, PTHLH,
SEMA7A, MSN, SLC7A3, ORAI1, SH3GL1, P2RY1, CRIPTO, AGFG1, PPP1R3B, MLXIPL, GCM1, ABCB6, LDLR, MACC1, CYBB, CD14, PROC, DKK1, EDN1, FST, ST6GAL1, FCN2, CNR1, CFHR1, VCL,
PXDN, RPS6KB1, CCL18, SLC8A3, SPRED1, CD93, TPSAB1, WIPI2, YY1, IL2RG, INHA, THBD, CTNND2, ABCC4, OPTN, SLC22A6, PLA2G4A, SGK3, BCO1, CYTH2, SNAP23, DBH, ADH1B, CASP1, TRPV6,
IFNL3, ADM2, MIR125A, ACE2, MMP24, TGM2, FZD9, MMUT, MIR20A, PI4KB, GHR, CACNA1E, ICOS, MSMB, RGS4, OPRD1, CCND1, PIK3CG, PTPRC, OXTR, FGF12, GNA13, ANXA2, CHRM3, EDN2,
CMTM7, SEC61B, TGFB3, NUCLEOLIN, RPS19, LGALS9, MC2R, HTR1B, INHBB, MLKL, F13B, LPAR2, F8, TF, MIRLET7B, CDKN2A, FABP4, HADHA, IL1RAP, PLPP1, PHB1, TREM1, VDR, SLC30A8, TXN,
GAD2, MUTYH, STIM1, APOA5, KLK1, GZMM, DUOXA2, DNAJC5, TFEB, GCG, AQP2, CCR2, SLC22A2, AGXT2, SMAD1, LRP8, TBX3, PITPNM1, MIR141, DPP4, SERPINC1, HRAS, WASHC1, PIK3R1, ARFGEF2,
ABCA1, VTN, TAC3, EPPIN, PTPN1, VCP, SLC52A3, VASP, PKP1, ADRB3, PDZK1, TMEM47, LYPLA1, GLRX2, RBP4, GRK5, VHL, IL4R, GP6, NFKB2, PPP1R15A, NPC1L1, UTRN, FGL1, NEU1,
MET, SYK, CNGA3, SLC26A4, DYSF, SGCD, CCL2, GRB10, ITGAL, NHERF2, S100A9, KCNK2, ATP1B1, TIMP4, ALB, PLAU, VAV1, STX7, PCSK5, CRHR1, MIR181B1, COMT, VAMP2, CCL22, ATP7A,
LPAR5, ACP6, CCN1, MUC1, SCGB1A1, CYP2R1, RABGEF1, PIK3CB, ENPEP, RTN3, CD209, ACE, OXT, PNOC, CFHR5, UGT2B15, GLRA1, IL37, TNFSF13, KL, LRG1, LRRC8A, ADAM17, NEFH, MYLIP,
HMGCR, LIF, IL2RB, CGA, OAS1, FADS3, PDGFRA, UHRF1, RARRES2, SEPTIN9, CD163, CACNA1H, GGH, CXCL12, MS4A2, SLC11A2, SPACA3, AFP, BAIAP2, KCNA1, ENTPD1, RAB3A, HIF1A, SLC8A1, TGFBR2,
JDP2, RHCG, IL7R, CLDN7, GJA1, SLC6A12, RHOA, CD34, CYTH3, CD63, CXCL13, UCP2, LYZ, CLTC, FPR1, CACNA1G

Set: plasma
